Organism: Homo sapiens
Source: Harmonizome dataset Reactome Pathways
Set type: pathway
Association: protein-pathway associations from curated pathways
Measurement: association by literature curation

Genes (12):
CHRNG, CHRNA1, CHRNB2, CHRNA2, CHRNA4, CHRNA6, CHRNB3, CHRNE, CHRNA5, CHRND, CHRNB4, CHRNA3

Gene list: Presynaptic nicotinic acetylcholine receptors
Link: http://www.reactome.org/PathwayBrowser/#/R-HSA-622323
